Organism: Homo sapiens
Source: miEAA, NPInter precursor

microRNAs (1):
hsa-mir-24-1

microRNA set: NONHSAG015355
